Organism: Homo sapiens
Source: miEAA, GO Annotations indirect mature

microRNAs (54):
hsa-let-7b-5p, hsa-miR-1238-5p, hsa-miR-129-5p, hsa-miR-1296-3p, hsa-miR-1297, hsa-miR-1305, hsa-miR-130b-5p, hsa-miR-140-5p, hsa-miR-149-5p, hsa-miR-150-5p, hsa-miR-181b-5p, hsa-miR-181d-5p, hsa-miR-182-5p, hsa-miR-193b-3p, hsa-miR-194-5p, hsa-miR-200b-3p, hsa-miR-200c-3p, hsa-miR-23b-3p, hsa-miR-25-3p, hsa-miR-26a-5p, hsa-miR-26b-5p, hsa-miR-30a-3p, hsa-miR-30c-5p, hsa-miR-3173-3p, hsa-miR-328-5p,
hsa-miR-374a-5p, hsa-miR-429, hsa-miR-4428, hsa-miR-4433b-3p, hsa-miR-4447, hsa-miR-4465, hsa-miR-4472, hsa-miR-4481, hsa-miR-4745-5p, hsa-miR-4758-5p, hsa-miR-498-5p, hsa-miR-555, hsa-miR-574-3p, hsa-miR-574-5p, hsa-miR-595, hsa-miR-615-3p, hsa-miR-6755-5p, hsa-miR-6795-5p, hsa-miR-6818-5p, hsa-miR-6835-5p, hsa-miR-6841-5p, hsa-miR-6867-5p, hsa-miR-6885-3p, hsa-miR-6885-5p, hsa-miR-6887-5p,
hsa-miR-6891-5p, hsa-miR-7109-5p, hsa-miR-9-5p, hsa-miR-92a-3p

microRNA set: histone lactyltransferase activity (GO:0120301)
